Organism: Homo sapiens
Source: Harmonizome dataset GeneRIF Biological Term Annotations
Set type: biological term
Association: gene-biological term associations from literature-supported statements describing functions of genes
Measurement: association by literature curation

Genes (10):
- AR (androgen receptor)
- CTDP1 (CTD phosphatase 1)
- GTF2B (general transcription factor IIB)
- GTF2F1 (general transcription factor IIF subunit 1)
- GTF2F2 (general transcription factor IIF subunit 2)
- GTF2F2P1 (general transcription factor IIF subunit 2 pseudogene 1)
- POLR2A (RNA polymerase II subunit A)
- POLR2G (RNA polymerase II subunit G)
- POLR2M (RNA polymerase II subunit M)
- TBP (TATA-box binding protein)

Gene list: tfiif
